# myelomeningocele

Organism: Rattus norvegicus
Source: Rat Genome Database disease ontology annotations
Evidence codes: ISO sequence orthology

A spina bifida characterized by protrusion of the spinal cord through an opening, covered by meningeal membranes.

Genes annotated directly (11):
- Aldh1a2 (aldehyde dehydrogenase 1 family, member A2): ISO from CTD PMID:16237707
- Camta1 (calmodulin binding transcription activator 1): ISO from ClinVar PMID:25741868
- Dlc1 (DLC1 Rho GTPase activating protein): ISO from ClinVar PMID:25741868
- Itgb1 (integrin subunit beta 1): ISO from ClinVar PMID:25741868
- Med13l (mediator complex subunit 13L): ISO from ClinVar
- Mthfr (methylenetetrahydrofolate reductase): ISO from CTD PMID:16602021; ISO from ClinVar PMID:25741868
- Myo15a (myosin XVA): ISO from ClinVar
- Pik3r1 (phosphoinositide-3-kinase regulatory subunit 1): ISO from ClinVar
- Slc2a1 (solute carrier family 2 member 1): ISO PMID:21135204; ISO PMID:23427181
- Sod1 (superoxide dismutase 1): ISO from CTD PMID:22972774
- Sod2 (superoxide dismutase 2): ISO from CTD PMID:22972774

Identifier: DOID:0060326
Synonyms: acquired meningomyelocele; acquired meningomyeloceles; Acquired Myelomeningocele; acquired myelomeningoceles; meningomyelocele; Meningomyeloceles
Parent terms: is a spina bifida; is a neural tube defect; is a spinal cord disease
